# ABalapapp

Organism: Caenorhabditis elegans
Source: WormBase anatomy annotations

embryonic cell

Genes expressed here (5):
- hcp-3 (Histone H3-like centromeric protein hcp-3): uncertain, WBPaper00005281
- egl-18 (Putative transcription factor egl-18): WBPaper00004833
- elt-6 (Transcription factor elt-6): WBPaper00004833
- hlh-2 (Helix-loop-helix protein hlh-2): WBPaper00002826
- ceh-28 (Homeobox protein ceh-28): WBPaper00031358

Genes expressed here: WBPaper00040986 (24):
- C25D7.10 (TPT domain-containing protein)
- cdc-5L (Cell division cycle 5-like protein)
- ceh-21 (Homeobox protein ceh-21)
- ceh-43 (Homeobox domain-containing protein;Homeobox protein ceh-43)
- dhhc-10 (Palmitoyltransferase)
- die-1 (C2H2-type domain-containing protein)
- dpl-1 (Transcription factor dpl-1)
- dsl-1 (Delta-like protein dsl-1)
- egl-27 (Egg-laying defective protein 27;GATA-type domain-containing protein)
- elt-1 (GATA-type domain-containing protein;Transcription factor elt-1)
- eor-1 (C2H2-type domain-containing protein;Zinc finger protein)
- lin-26 (Transcription factor lin-26)
- lin-32 (Protein lin-32)
- moe-3 (CCCH-type zinc finger protein moe-3)
- nfyb-1 (Nuclear transcription factor Y subunit nfyb-1)
- pbrm-1 (Bromo domain-containing protein;HMG box domain-containing protein)
- pgp-3 (Multidrug resistance protein pgp-3)
- R144.3 (C2H2-type domain-containing protein)
- ref-2 (Zinc finger transcription factor ref-2)
- saeg-2 (Suppressor of activated egl-4 protein 2)
- sma-9 (Transcription factor sma-9)
- sup-37 (C2H2-type domain-containing protein)
- swsn-7 (ARID domain-containing protein;SWI/SNF chromatin remodeling complex subunit swsn-7)
- T22C8.3 (C2H2-type domain-containing protein)

Identifier: WBbt:0006132
Parent terms: is a embryonic cell
